Organism: Drosophila melanogaster
Source: Alliance of Genome Resources curated wild-type expression

Genes expressed here (8):
- Ddc (Dopa decarboxylase): (first instar larval stage, immunohistochemistry) PMID:9425141; (third instar larval stage, immunohistochemistry) PMID:9425141
- eg (eagle): (first instar larval stage, in situ reporter) PMID:9425141
- en (engrailed): (embryonic stage 17, immunohistochemistry) PMID:8812058
- hkb (huckebein): (embryonic stage 17, in situ reporter) PMID:8812058
- nub (nubbin): (third instar larval stage, immunohistochemistry) PMID:9425141
- ple (pale): (third instar larval stage, immunohistochemistry) PMID:9425141
- SerT (Serotonin transporter): (third instar larval stage, immunohistochemistry) PMID:21314480; (third instar larval stage, RNA in situ) PMID:21314480
- zfh2 (Zn finger homeodomain 2): (third instar larval stage, immunohistochemistry) PMID:9425141

Further genes annotated to more specific terms (2):
- Kr (Kruppel)
- hb (hunchback)

Structure: larval serotonergic VNC neuron
Larval serotonergic neuron with its soma in the ventral ventral nerve cord. There is a pair of these neurons (one medial, one lateral) in each T2 to A7 hemineuromere, a cluster of three per side in T1, and one on each side in A8.
Identifier: FBbt:00005134
Synonyms: larval ventral ganglion serotonergic neuron; larval ventral nerve cord 5-HT neuron; larval ventral nerve cord serotonergic neuron; ventral lateral serotonin neuron; ventro-lateral serotonergic neuron; ventro-lateral serotonin neuron
Parent terms: is a larval serotonergic neuron; is a larval CNS neuron
Child terms with annotated genes: larval serotonergic thoracic neuron (2); larval serotonergic abdominal neuron (8)
